Organism: Mus musculus
Source: Enrichr library MGI Mammalian Phenotype Level 4 2024
Set type: genes associated with a phenotype
Resource: http://www.informatics.jax.org/

Genes (64):
- Acacb (acetyl-Coenzyme A carboxylase beta)
- Ada (adenosine deaminase)
- Adck2 (aarF domain containing kinase 2)
- Agt (angiotensinogen)
- Ampd3 (adenosine monophosphate deaminase 3)
- Por (cytochrome p450 oxidoreductase)
- Aspa (aspartoacylase)
- Atp8a2 (ATPase, aminophospholipid transporter-like, class I, type 8A, member 2)
- Bcs1l (BCS1 homolog, ubiquinol-cytochrome c reductase complex chaperone)
- Bmi1 (Bmi1 proto-oncogene, polycomb ring finger)
- C3 (complement component 3)
- Cebpb (CCAAT/enhancer binding protein beta)
- Chkb (choline kinase beta)
- Cldn2 (claudin 2)
- Col18a1 (collagen, type XVIII, alpha 1)
- Col1a1 (collagen, type I, alpha 1)
- Coq8a (coenzyme Q8A)
- Coq9 (coenzyme Q9)
- Cyp19a1 (cytochrome P450, family 19, subfamily a, polypeptide 1)
- CYP4F11
- Dhcr7 (7-dehydrocholesterol reductase)
- Dtymk (deoxythymidylate kinase)
- Epm2a (epilepsy, progressive myoclonic epilepsy, type 2 gene alpha)
- Fstl3 (follistatin-like 3)
- Gusb (glucuronidase, beta)
- Hip1 (huntingtin interacting protein 1)
- Lpin1 (lipin 1)
- Lyz1 (lysozyme 1)
- M6pr (mannose-6-phosphate receptor, cation dependent)
- Gckr (glucokinase regulatory protein)
- Msra (methionine sulfoxide reductase A)
- Mstn (myostatin)
- Psap (prosaposin)
- Mthfd1 (methylenetetrahydrofolate dehydrogenase (NADP+ dependent), methenyltetrahydrofolate cyclohydrolase, formyltetrahydrofolate synthase)
- Nat8l (N-acetyltransferase 8-like)
- Nfe2l2 (nuclear factor, erythroid derived 2, like 2)
- Nmnat3 (nicotinamide nucleotide adenylyltransferase 3)
- Nos2 (nitric oxide synthase 2, inducible)
- Nox1 (NADPH oxidase 1)
- Npc1 (NPC intracellular cholesterol transporter 1)
- Nr1i2 (nuclear receptor subfamily 1, group I, member 2)
- Pah (phenylalanine hydroxylase)
- Pappa (pregnancy-associated plasma protein A)
- Pde3b (phosphodiesterase 3B, cGMP-inhibited)
- Pdss2 (prenyl (solanesyl) diphosphate synthase, subunit 2)
- Prkaa1 (protein kinase, AMP-activated, alpha 1 catalytic subunit)
- Ptgs2 (prostaglandin-endoperoxide synthase 2)
- Cck (cholecystokinin)
- Serpinb9 (serine (or cysteine) peptidase inhibitor, clade B, member 9)
- Sh3bp2 (SH3-domain binding protein 2)
- Sirt3 (sirtuin 3)
- Slc16a2 (solute carrier family 16 (monocarboxylic acid transporters), member 2)
- Slc40a1 (solute carrier family 40 (iron-regulated transporter), member 1)
- Sod1 (superoxide dismutase 1, soluble)
- Sod2 (superoxide dismutase 2, mitochondrial)
- Sox17 (SRY (sex determining region Y)-box 17)
- Spr (sepiapterin reductase)
- Thap11 (THAP domain containing 11)
- Timp2 (tissue inhibitor of metalloproteinase 2)
- Tmem70 (transmembrane protein 70)
- Tymp (thymidine phosphorylase)
- Upp1 (uridine phosphorylase 1)
- Vnn1 (vanin 1)
- Zfp750 (zinc finger protein 750)

Set: Abnormal Enzyme/Coenzyme Level MP:0005319
